# TG(16:0/18:4(6Z,9Z,12Z,15Z)/22:5(7Z,10Z,13Z,16Z,19Z))

Organism: Homo sapiens
Source: Harmonizome dataset HMDB Metabolites of Enzymes
Set type: metabolite
Association: protein-metabolite associations by manual literature curation
Measurement: association by literature curation

Genes (34):
- APOA1 (apolipoprotein A1)
- APOA4 (apolipoprotein A4)
- APOA5 (apolipoprotein A5)
- APOB (apolipoprotein B)
- APOC3 (apolipoprotein C3)
- APOE (apolipoprotein E)
- CD36 (CD36 molecule (CD36 blood group))
- CEL (carboxyl ester lipase)
- CES1 (carboxylesterase 1)
- CETP (cholesteryl ester transfer protein)
- CPT1A (carnitine palmitoyltransferase 1A)
- CPT1B (carnitine palmitoyltransferase 1B)
- CPT2 (carnitine palmitoyltransferase 2)
- DGAT1 (diacylglycerol O-acyltransferase 1)
- DGAT2 (diacylglycerol O-acyltransferase 2)
- LIPA (lipase A, lysosomal acid type)
- LIPC (lipase C, hepatic type)
- LIPE (lipase E, hormone sensitive type)
- LIPF (lipase F, gastric type)
- LIPG (lipase G, endothelial type)
- LPL (lipoprotein lipase)
- MGLL (monoglyceride lipase)
- MOGAT1 (monoacylglycerol O-acyltransferase 1)
- MOGAT2 (monoacylglycerol O-acyltransferase 2)
- MOGAT3 (monoacylglycerol O-acyltransferase 3)
- MTTP (microsomal triglyceride transfer protein)
- P4HB (prolyl 4-hydroxylase subunit beta)
- PLB1 (phospholipase B1)
- PNLIP (pancreatic lipase)
- PNLIPRP1 (pancreatic lipase related protein 1)
- PNLIPRP2 (pancreatic lipase related protein 2 (gene/pseudogene))
- PNPLA3 (patatin like domain 3, 1-acylglycerol-3-phosphate O-acyltransferase)
- PNPLA4 (patatin like domain 4, phospholipase and triacylglycerol lipase)
- SLC27A1 (solute carrier family 27 member 1)

Link: http://www.hmdb.ca/metabolites/HMDB44526
